Organism: Drosophila melanogaster
Source: Gene Ontology annotations
Aspect: biological process
Evidence codes: IBA biological aspect of ancestor; IDA direct assay; IEA electronic annotation; ISS sequence or structural similarity; NAS non-traceable author statement

Genes annotated directly (11):
- Arpc4 (Actin-related protein 2/3 complex, subunit 4): involved in, NAS PMID:11854308; IEA; IBA; ISS PMID:11854308
- wash (washout): involved in, IDA PMID:19633175; IEA; IBA
- Arpc2 (Actin-related protein 2/3 complex, subunit 2): involved in, NAS PMID:11854308; IEA; IBA; ISS PMID:11854308
- Arp2 (Actin-related protein 2): involved in, NAS PMID:11854308; IBA; ISS PMID:11854308
- Arpc1 (Actin-related protein 2/3 complex, subunit 1): involved in, NAS PMID:11854308; IEA; IBA; ISS PMID:11854308
- Arpc3A (Actin-related protein 2/3 complex, subunit 3A): involved in, NAS PMID:11854308; IEA; IBA; ISS PMID:11854308
- WASp (WASp): involved in, IDA PMID:19633175
- Arpc5 (Actin-related protein 2/3 complex, subunit 5): involved in, NAS PMID:11854308; IEA; IBA; ISS PMID:11854308
- SCAR (SCAR): involved in, IDA PMID:19633175
- Arpc3B (Actin-related protein 2/3 complex, subunit 3B): involved in, NAS PMID:11854308; IEA; IBA; ISS PMID:11854308
- Arp3 (Actin-related protein 3): involved in, NAS PMID:11854308; IBA; ISS PMID:11854308

Complexes and other annotated entities (2):
- Actin-related protein 2/3 complex, Arpc3A variant: involved in, NAS PMID:11854308
- Actin-related protein 2/3 complex, Arpc3B variant: involved in, NAS PMID:11854308

GO term: Arp2/3 complex-mediated actin nucleation
The actin nucleation process in which actin monomers combine to form a new branch on the side of an existing actin filament; mediated by the Arp2/3 protein complex and its interaction with other proteins.
Identifier: GO:0034314
Synonyms: actin filament branch nucleation; branched actin filament nucleation
Parent terms: is a actin nucleation
